Organism: Mus musculus
Source: miEAA, NPInter mature

microRNAs (32):
mmu-miR-105, mmu-miR-106a-5p, mmu-miR-106b-3p, mmu-miR-141-3p, mmu-miR-17-3p, mmu-miR-181a-5p, mmu-miR-186-3p, mmu-miR-200a-3p, mmu-miR-207, mmu-miR-20a-3p, mmu-miR-219a-5p, mmu-miR-290a-3p, mmu-miR-291b-3p, mmu-miR-292a-3p, mmu-miR-297a-5p, mmu-miR-297b-3p, mmu-miR-297c-3p, mmu-miR-324-3p, mmu-miR-338-3p, mmu-miR-425-3p, mmu-miR-431-3p, mmu-miR-448-3p, mmu-miR-467a-3p, mmu-miR-467b-3p, mmu-miR-467e-3p,
mmu-miR-467h, mmu-miR-489-3p, mmu-miR-669h-3p, mmu-miR-669k-3p, mmu-miR-683, mmu-miR-873a-5p, mmu-miR-93-3p

microRNA set: Foxj3
